Organism: Mus musculus
Source: MSigDB 2026.2.Mm, Mammalian Phenotype Ontology

Members (1049):
1700016L21Rik, 2310039L15Rik, 2310061I04Rik, 4930453N24Rik, 5430431A17Rik, Abca5, Abcb1a, Abcc9, Abcg5, Abl1, Abraxas1, Abraxas2, Acadl, Acadvl, Acan, Acd, Ace, Ache, Ackr3, Acss1, Acta1, Actb, Actg1, Actn4, Acvrl1,
Adam17, Adam19, Adamts13, Adamtsl2, Adgrf5, Aff2, Aga, Aggf1, Agk, Agl, Agpat1, Agpat2, Agr2, Agrn, Ahr, Aifm1, Aire, Ak7, Akap10, Akap12, Akt1, Aktip, Alox15, Amph, Ank,
Ank1, Ank2, Ank3, Anp32b, Antxr2, Ap1m2, Ap3b1, Apaf1, Apc, Apoe, App, Aprt, Aqp11, Aqp2, Ar, Arhgap1, Arhgdia, Arid4a, Arv1, Arx, Asah1, Asl, Aspa, Asph, Ass1,
Asxl1, Asxl2, Atad1, Atad5, Atcay, Atm, Atn1, Atp1a3, Atp2a2, Atp2b1, Atp6v0a4, Atp7a, Atp8a2, Atp9a, Atr, Atrn, Atxn1, Atxn7, Aurkb, B3gnt5, B4galt1, Bad, Bag3, Bcat2, Bckdk,
Bcl2, Bcl2l11, Bcl6, Bcs1l, Bdkrb2, Bdnf, Becn1, Bhlha15, Bicc1, Bicd2, Bloc1s6, Bmal1, Bmi1, Bmp7, Bpnt1, Braf, Brca2, Bsn, Bub1b, C1galt1, C1qa, C2, C3, C9orf72, Cacna1a,
Cacna1c, Cacna2d2, Cacnb4, Camk2a, Camk4, Canx, Cap2, Capn5, Car12, Cask, Casp3, Casr, Cav1, Cavin3, Cbs, Cbx2, Ccdc154, Ccdc85c, Ccdc88a, Ccr10, Cd151, Cd22, Cd2ap, Cd47, Cdc73,
Cdk5r1, Cdk5rap2, Cdkn1a, Cdkn1b, Cdkn2a, Cdkn2b, Cdkn2c, Cdon, Cebpa, Cebpb, Cebpe, Cecr2, Celf4, Cenpb, Cers1, Cetn2, Cfap45, Cfap52, Cfap53, Cfap54, Cfap91, Cfc1, Cfh, Cftr, Chchd10,
Chd2, Chd7, Chfr, Chordc1, Chrna3, Chrnb2, Chrne, Chuk, Cisd2, Cisd3, Clcn1, Clcn3, Clcn7, Clcnkb, Cldn4, Clec16a, Clec1b, Cln3, Cln6, Cln8, Clp1, Clpp, Cmah, Cnp, Cnr1,
Cntnap1, Col10a1, Col17a1, Col1a1, Col3a1, Col4a1, Col4a3, Col4a4, Col4a5, Colq, Coq9, Cox14, Cox7a1, Cplx1, Crebbp, Crhr1, Cripto, Csf1, Csrp3, Ctc1, Ctla4, Ctnnb1, Ctsa, Ctsd, Ctsf,
Ctsg, Cubn, Cul9, Cux1, Cxcl12, Cycs, Cyld, Cyp2c70, Cys1, D830005E20Rik, Dab1, Dand5, Dazap1, Dbh, Dclre1a, Dcx, Ddb2, Ddr2, Degs1, Derl2, Des, Dguok, Dll1, Dlx1, Dmrt3,
Dnaaf11, Dnaaf5, Dnajc11, Dnajc3, Dnajc5, Dnase1, Dnm1, Dnmt3a, Drd1, Drd2, Drgx, Dst, Dync1h1, E2f1, E2f2, E2f3, E2f4, E2f5, E330023G01Rik, Eaf2, Ebf1, Ecm1, Ecsit, Edaradd, Edn2,
Edn3, Ednrb, Eef1a2, Eef1d, Efemp1, Efnb2, Egfr, Eif2b4, Eif2b5, Elk3, Elp2, Elp6, Eml1, En1, Eng, Enpp1, Epb41l3, Epg5, Epm2a, Eps15l1, Ercc1, Ercc2, Ercc5, Erp44, Errfi1,
Ethe1, Etv1, Exo1, Ext1, F13a1, F3, F7, F9, Fads1, Fam83h, Fancf, Fancm, Fas, Fasl, Fbn1, Fbxl20, Fbxo4, Fbxo41, Fcgr2b, Fdx1, Fdx2, Fdxr, Fen1, Fezf2, Fga,
Fgf23, Fgfr2, Fgfr3, Fhit, Fig4, Fkbp1a, Fkbp1b, Flna, Flnb, Flt3, Fn1, Fnip1, Fos, Foxa2, Foxf1, Foxn1, Foxo3, Foxp2, Foxp3, Fryl, Fus, Fxn, Fxr1, Fzd4, Fzd9,
Fzr1, G6pc1, Gabbr1, Gabbr2, Gabra1, Gabrb3, Gabrg2, Gad2, Gadd45a, Galc, Galnt1, Galnt11, Gan, Gap43, Gars1, Gas2l3, Gata1, Gata2, Gbe1, Gcg, Gdf7, Gfi1, Gfus, Ggt1, Gimap5,
Gja1, Glb1, Gldc, Gli2, Glis2, Glra1, Gnai2, Gnao1, Gne, Gng3, Gnpat, Gnptab, Gns, Golga2, Golm1, Gpt2, Gpx7, Gria2, Grin1, Grm1, Grn, Gsn, Gstk1, Gstz1, Gsx1,
Gt(ROSA)26Sor, Gucy1b1, Gulo, Gusb, H2-Ab1, H2-DMa, Hadhb, Hat1, Hax1, Hbegf, Hcn2, Helt, Hephl1, Hexb, Hey2, Hgs, Hgsnat, Hip1, Hmbs, Hmgb1, Hmox1, Hnf1a, Hnrnph2, Hoatz, Hoxb2,
Hoxb8, Hoxc4, Hprt1, Hpse2, Hr, Hrc, Hsd11b2, Hsd17b2, Hsd17b4, Hspg2, Htr2c, Htr3a, Htra2, Htt, Hyal2, Hydin, Ica1, Icam1, Id4, Ids, Idua, Ifng, Ift56, Igf1, Ighm,
Ighmbp2, Ikzf1, Ikzf3, Il10, Il1rn, Il2, Il2ra, Il2rb, Il4ra, Il6st, Impa1, Ing1, Inha, Inhba, Inhbb, Inpp4a, Inpp5d, Ins2, Iqgap2, Iqsec2, Irag1, Irf2, Irf8, Irs1, Irs2,
Itga11, Itga7, Itgb2, Itgb3, Itpkb, Itpr1, Itsn1, Jag1, Jak2, Jak3, Jam3, Jhy, Kalrn, Kat6a, Kcna1, Kcna2, Kcnab2, Kcnj6, Kcnj8, Kcnma1, Kcnn3, Kcnq2, Kcnq3, Kcnt1, Kdm5b,
Kdm6a, Kif22, Kif26a, Kif27, Kif6, Kirrel1, Kit, Kitl, Kl, Klf3, Klf8, Klhl20, Klk4, Kmt2a, Kpna1, Kras, Lactb2, Lama2, Lama5, Lamp2, Large1, Lat, Lbr, Ldb3, Lemd2,
Lep, Lepr, Lgi1, Lgr4, Lhx3, Lhx8, Lig4, Lipa, Lmna, Lmod2, Lmx1a, Lpin1, Lpo, Lrig2, Lrrc7, Lrrc8a, Lyn, Lyz2, Lztr1, Magi2, Man2a1, Map1b, Map3k14, Mapk3, Mapkapk5,
Matr3, Mboat7, Mbp, Mcm2, Mcm3, Mcm4, Mcoln1, Mcph1, Mdfic, Mdga2, Mdm2, Mecp2, Med30, Mef2a, Meg3, Men1, Met, Mfsd12, Mgp, Mgrn1, Mir128-2, Mir146, Mir199a-2, Mir9-2, Mitf,
Mlh1, Mlxipl, Mmp14, Mmut, Mocos, Mpv17, Mpz, Mrpl3, Msh2, Msh6, Msi1, Msra, Mta2, Mthfr, Mtm1, Mtss1, Mtus1, Muc2, Muc5b, Mus81, Musk, Mxi1, Myb, Myc, Myh11,
Myh6, Myl2, Myo5a, Mzf1, Naa10, Nabp2, Naglu, Napa, Napb, Nat8l, Ncf2, Ncoa3, Ndfip1, Ndrg1, Ndrg2, Ndufa1, Ndufs4, Ndufs6, Nedd4l, Nek1, Nek8, Neu1, Neurod2, Neurod4, Nexmif,
Nfe2l2, Nfia, Nfic, Nfkb1, Nfkb2, Nfkbia, Ngf, Nherf1, Nhlh1, Ninj1, Nipbl, Nkx2-2, Nlk, Nlrp1a, Nodal, Nos1, Nos2, Nos3, Notch2, Notch3, Noto, Npas4, Npc1, Npc2, Nphp3,
Npr1, Npr2, Npr3, Nr1h2, Nr5a1, Nrk, Nrp1, Nsmce2, Ntan1, Ntmt1, Ntrk1, Ntrk3, Nudt15, Nup35, Oca2, Ociad1, Odad2, Opa3, Ophn1, Ostm1, Otc, Otx1, Otx2, Oxr1, Oxt,
Papss2, Parl, Pax5, Pax6, Pax7, Pax8, Pbx4, Pcdha9, Pcgf2, Pclo, Pcmt1, Pcsk1, Pcsk2, Pdcd1, Pdcd4, Pdgfa, Pdgfra, Pdss2, Per2, Pex1, Pfdn1, Pfdn5, Pfkm, Pgam5, Pgc,
Phip, Pi4k2a, Pik3c2a, Pik3r1, Pitpna, Pkd1, Pkd2, Pkhd1, Pla2g6, Platr4, Plau, Plcg2, Plg, Plod1, Plp1, Pmm2, Pms2, Pnpla2, Pnpla7, Pnpla8, Pold1, Pole, Polg, Pou4f3, Pparg,
Ppib, Ppm1d, Ppp1r13l, Ppp3ca, Ppp3r1, Ppt1, Ppt2, Prdm2, Prdx1, Prf1, Prkcd, Prkdc, Prkg1, Prkn, Prnp, Prop1, Prss3b, Psap, Psen1, Psmb10, Ptch1, Pten, Ptgs2, Ptms, Ptpn11,
Ptpn2, Ptpn22, Ptpn6, Ptprc, Ptprd, Ptprs, Pts, Pura, Pycr2, Qki, Rab8a, Rabggta, Rad23b, Rad50, Raf1, Rara, Rarg, Rasa3, Rasal2, Rassf1, Rassf2, Rassf9, Rb1, Rbbp8, Rbl1,
Rbm20, Rbm38, Rbpms, Recql4, Rel, Rela, Relb, Reln, Ret, Rfwd3, Rfx2, Rfx4, Rgn, Rhbdf1, Rims2, Rint1, Rit1, Rnd3, Rnf220, Rnf8, Ro60, Rock1, Rock2, Rogdi, Rpa1,
Rpl5, Rps12, Rps21, Rps27l, Rps7, Rps9, Rragc, Rrm2b, Runx1t1, Runx2, Rxrg, Ryr1, S1pr2, Sall1, Sall4, Samd4, Samd9l, Satb1, Sav1, Scamp5, Scarb2, Sclt1, Scn1a, Scn1b, Scn5a,
Scn8a, Scyl1, Selenop, Sema3a, Senp2, Serp1, Serpinc1, Serpini2, Sgcd, Sgcg, Sgms1, Sgpl1, Sgsh, Sh3bp2, Sh3pxd2a, Shank3, Siah1a, Sirt1, Sirt6, Sirt7, Slc12a2, Slc17a5, Slc17a7, Slc18a2, Slc19a2,
Slc19a3, Slc1a2, Slc22a5, Slc25a46, Slc26a2, Slc26a3, Slc29a3, Slc2a4, Slc30a10, Slc30a5, Slc3a1, Slc40a1, Slc4a1, Slc4a10, Slc4a2, Slc4a4, Slc52a3, Slc5a1, Slc6a3, Slc6a5, Slc7a10, Slc7a7, Slc9a1, Slit3, Smad3,
Smad4, Smarcad1, Smarcb1, Smg1, Smn1, Smpd1, Snap25, Snap91, Snx10, Socs1, Socs7, Sod1, Son, Sos1, Sox1, Sox10, Sox2, Sp4, Sp6, Spag17, Spag6l, Spef2, Spi1, Spr, Spry1,
Spry2, Spta1, Sptb, Sptbn1, Sptbn4, Sptssb, Sqor, Sqstm1, Src, Srgap3, Srrm3, Ss18l1, Ssbp2, Stag1, Stam, Stim1, Stim2, Sting1, Stk11, Stk36, Strbp, Stub1, Stx1b, Sulf1, Sulf2,
Sult4a1, Sumf1, Surf1, Sv2a, Synj1, Tank, Tardbp, Tax1bp1, Tbce, Tbx3, Tcf3, Tcirg1, Ten1, Tenm3, Terc, Tert, Tet2, Tfcp2l1, Tgfb1, Tgfbi, Tgfbr1, Tgfbr2, Tgm2, Thbs2, Thra,
Thrb, Tifab, Timm23, Timp3, Tk1, Tle4, Tle5, Tlr2, Tlr7, Tlx2, Tnf, Tnfaip3, Tnfrsf11a, Tnfrsf13b, Tnfsf11, Tnip1, Tnn, Tnnt2, Tns2, Top3b, Topors, Tor1a, Tpbg, Tph2, Tpo,
Tpp1, Tpp2, Tpt1, Traf3ip2, Trak1, Trex1, Trib2, Trim37, Trim54, Trp53, Trp53bp1, Trp63, Trp73, Trpc3, Trpm6, Tsc1, Tshr, Ttc7, Ttn, Tubb4a, Tubb4b, Tusc2, Twsg1, Tyr, Uchl1,
Ugt8a, Uimc1, Ulk4, Unc93b1, Ung, Uox, Uqcrfs1, Usf2, Usp14, Usp18, Vamp8, Vax1, Vcpip1, Vdr, Vgll4, Vip, Vkorc1, Vps54, Vti1b, Wasf1, Wipf1, Wnt3a, Wnt9b, Wt1, Wwox,
Wwtr1, Xdh, Zbtb20, Zc3h12a, Zc4h2, Zdhhc13, Zeb1, Zfand2b, Zfhx3, Zfp106, Zfp14, Zfp148, Zfp212, Zfp24, Zfp36, Zfp423, Zfp521, Zfp871, Zic1, Zic3, Zic5, Zmpste24, Zmym2, Zmynd10

Gene set: MP_PREMATURE_DEATH
death after weaning age, but before the normal life span (Mus: after 3 weeks of age)
Exact source: MP:0002083
